Set: fatty acid beta-oxidation (GO:0006635)
Species: Danio rerio
Database: FishEnrichr library GO Biological Process 2018
Set type: genes annotated to a Gene Ontology biological process

Genes (19):
- acadm (acyl-CoA dehydrogenase medium chain)
- eci1 (enoyl-CoA delta isomerase 1)
- hadhaa (hydroxyacyl-CoA dehydrogenase trifunctional multienzyme complex subunit alpha a)
- ehhadh (enoyl-CoA hydratase and 3-hydroxyacyl CoA dehydrogenase)
- acox1 (acyl-CoA oxidase 1, palmitoyl)
- acadl (acyl-CoA dehydrogenase long chain)
- acaa2 (acetyl-CoA acyltransferase 2)
- acaa1 (acetyl-CoA acyltransferase 1)
- auh (AU RNA binding methylglutaconyl-CoA hydratase)
- echdc1 (ethylmalonyl-CoA decarboxylase 1)
- acat1 (acetyl-CoA acetyltransferase 1)
- hadhab (hydroxyacyl-CoA dehydrogenase trifunctional multienzyme complex subunit alpha b)
- hibch (3-hydroxyisobutyryl-CoA hydrolase)
- cpt2 (carnitine palmitoyltransferase 2)
- echs1 (enoyl-CoA hydratase, short chain 1)
- acoxl (acyl-CoA oxidase like)
- acox3 (acyl-CoA oxidase 3, pristanoyl)
- acat2 (acetyl-CoA acetyltransferase 2)
- echdc2 (enoyl-CoA hydratase domain containing 2)
